Gene list: Increased Inguinal Fat Pad Weight MP:0009292
Species: Mus musculus
Database: Enrichr library MGI Mammalian Phenotype Level 4 2024
Set type: genes associated with a phenotype
Resource: http://www.informatics.jax.org/

Genes (19):
- Gdf15 (growth differentiation factor 15)
- Npy6r (neuropeptide Y receptor Y6)
- Pnpla2 (patatin-like phospholipase domain containing 2)
- Cdkn1a (cyclin dependent kinase inhibitor 1A)
- Lep (leptin)
- Nos3 (nitric oxide synthase 3, endothelial cell)
- Pomc (pro-opiomelanocortin-alpha)
- a (nonagouti)
- Npffr2 (neuropeptide FF receptor 2)
- Il1r1 (interleukin 1 receptor, type I)
- Ehd2 (EH-domain containing 2)
- Wrn (Werner syndrome RecQ like helicase)
- Selenom (selenoprotein M)
- C1ql4 (complement component 1, q subcomponent-like 4)
- Slc30a5 (solute carrier family 30 (zinc transporter), member 5)
- SERPINA3
- Akr1b10 (aldo-keto reductase family 1, member B10)
- Cdkn1b (cyclin dependent kinase inhibitor 1B)
- Esr1 (estrogen receptor 1 (alpha))
